GO term: peroxisome signal sequence receptor activity
Species: Drosophila melanogaster
Database: Gene Ontology annotations
Description: Binding to a peroxisomal targeting sequence, a short stretch of amino acids found in a protein that acts as a signal to localize the protein to the peroxisome.
Identifier: GO:0000268
Synonyms: PTS receptor
Parent terms: is a signal sequence receptor activity
Aspect: molecular function
Evidence codes: IEA electronic annotation

Genes annotated directly (1):
- Pex7 (Peroxin 7): enables, IEA
